Organism: Homo sapiens
Source: ChEA3, GTEx co-expression library
Content: the 300 genes whose expression follows the factor's most closely across GTEx samples

Co-expressed genes (300):
NRP1, PALM2AKAP2, FNDC3B, DCBLD1, ATP13A3, ADAMTS12, TNFRSF10B, ASAP1, NUDCD1, MYO1B, VEGFC, IGF2BP2, RCN1, RRAS2, C5orf15, MFAP3, TRAM2, CDC27, SH2B3, TNPO1, DAB2, ADAMTS2, ANXA5, IL1R1, LINC02104,
SHC1, STEAP1, LYSMD3, AZI2, EIF2AK4, TNFRSF10D, MIR4435-2HG, PXDN, TRAM1, TMX3, IKBIP, ETS1, TMEM39A, VGLL3, ULBP3, SNAPC1, HEG1, SRGAP1, ADAM9, BFAR, YTHDF3, LMAN1, SHQ1, NANP, FUCA2,
CALU, HYCC1, SLC25A32, SAR1A, ARHGAP29, GART, SLC30A7, MSANTD3, PDCD1LG2, LINC01426, WARS2, DCBLD2, ADM, ABL2, SEC11A, SLC30A5, RECQL, FAM241A, PTPRM, SLFN5, IGF2R, CSF1, GBE1, SRFBP1, RBMS2,
GNPNAT1, ACBD3, RBM7, KDELR3, CTSL, CYTOR, ZNF805, ELK3, SLFN12, SURF4, YME1L1, LINC01960, ARHGAP18, SLC16A7, ABCE1, GXYLT1, COL6A3, HTR7P1, LINC01465, DSE, CDK4, ALG11, COPB1, TFPI, LINC01204,
DDX21, HIF1A, SCAF11, EHD4, UGGT1, OR7E12P, KIRREL1, PCDH18, PCOLCE, FBN1, DLC1, WIPI1, IARS1, FAM114A2, SLFN11, LAMC1, GPX8, SRPX, SEC24D, SUCLG2-DT, SH3GLB2, MME, TMED5, TRPM7, ITPRIPL2,
HEXB, WDFY1, WWC2, POLR2L, LNCOG, EPG5, TMEM263, TMEM185B, GORAB, CD63, HEATR1, AFAP1L1, RPF2, SEC23IP, SLC43A3, LOX, EIF2S2, SEPTIN11, NUFIP2, TAF1A, DCAF13, LINC00968, IER3IP1, TICAM2, TAF1B,
ERCC8, CYP7B1, TARS1, ZNF597, ZNF670-ZNF695, QNG1, CAV1, LOXL2, MDFIC, BICC1, CDC42EP3, C6orf120, UTP23, DCUN1D5, C3orf70, CD276, ZFYVE21, RMND1, STT3A, NID2, GDF5, RBMS1, POFUT1, SRPX2, SCO1,
MGAT2, LINC01140, LINC01117, ADAM12, TGFBR2, ADGRL4, POGLUT2, P3H1, GARS1, ARHGAP24, MDM2, MAK16, ULBP1, KDELR2, HTR1F, ASCC3, PANX1, EHMT2, ZNF792, LIMS1, WDR36, SRSF10, PLOD3, YIPF5, PAPPA,
NOCT, TAB1, BIRC2, RPN1, B4GALT1, HEXA, GPR4, YARS2, CNIH1, OSMR, CTSC, FKBP14, CD36, LINC01914, NOL10, SMG1P6, PMM2, LRRC8C, CCBE1, LINC00630, SLC30A6, RIOK2, GTPBP4, PLOD2, ARF4,
ADAM17, CCDC80, IL6ST, SIM1, DRAM1, EMC1, HOXC8, RAPH1, PCDHGA11, PRXL2C, NABP1, CD109, EEIG1, MET, TSSC2, CAV2, HUS1, PLOD1, RAP1B, EXT2, TIGAR, CDH5, MED1, SLC66A1LP, FSTL1,
IGSF8, UTP20, PCDHGB4, COMMD10, LINC02015, LAMC1-AS1, PRRC1, RCN3, COA7, OSTC, ING4, ADAMTS6, FAP, CYP20A1, SSR3, RNF2, LINC00619, GNL2, THBS1, TPM4, TWIST1, NMD3, SSH1, PDIA6, PDIA5,
TNFRSF12A, PVR, PUM3, RPS6KA2-IT1, NUDT6, PTRH2, CCDC102B, APOL6, ZNF850, GTF2H2C, TIMM8A, GOLGA5, XPOT, EMG1, PRR16, LINC02454, GNG11, ALG10B, YY2, PRRX1, ZNF234, ZNF773, EPRS1, SERPINH1, DGCR2

Transcription factor: ZNF697 (zinc finger protein 697)
